Organism: Mus musculus
Source: Mouse Genome Informatics, Mammalian Phenotype annotations of single-gene genotypes

Genes whose perturbation gives this phenotype (2):
- Smpd3 (sphingomyelin phosphodiesterase 3, neutral): Smpd3<tm1Wst>/Smpd3<tm1Wst> PMID:15764706
- Tbx19 (T-box 19): Tbx19<tm1Jdr>/Tbx19<tm1Jdr> PMID:12651892

Phenotype: decreased corticotroph cell number
reduced number of an anterior pituitary basophilic cell that produces adrenocorticotrophic hormone (ACTH)
Identifier: MP:0008341
Synonyms: corticotroph cell hypoplasia; corticotroph hypoplasia; decreased adrenocorticotrophic hormone secreting cell number; decreased adrenocorticotropic hormone secreting cell number; decreased corticotrope number; decreased corticotrophin hormone secreting cell number
Parent terms: is a abnormal corticotroph morphology
